# missing

Organism: Homo sapiens
Source: Harmonizome dataset GeneRIF Biological Term Annotations
Set type: biological term
Association: gene-biological term associations from literature-supported statements describing functions of genes
Measurement: association by literature curation

Genes (93):
- GREM1 (gremlin 1, DAN family BMP antagonist)
- CYP2D6 (cytochrome P450 family 2 subfamily D member 6 (gene/pseudogene))
- HLA-A (major histocompatibility complex, class I, A)
- TET2 (tet methylcytosine dioxygenase 2)
- YARS2 (tyrosyl-tRNA synthetase 2)
- MTSS1 (MTSS I-BAR domain containing 1)
- RPTOR (regulatory associated protein of MTOR complex 1)
- TP53 (tumor protein p53)
- CFTR (CF transmembrane conductance regulator)
- SCARB2 (scavenger receptor class B member 2)
- EIF4A3 (eukaryotic translation initiation factor 4A3)
- CDH1 (cadherin 1)
- RCHY1 (ring finger and CHY zinc finger domain containing 1)
- GJB6 (gap junction protein beta 6)
- NFKB1 (nuclear factor kappa B subunit 1)
- BCL10 (BCL10 immune signaling adaptor)
- TP63 (tumor protein p63)
- MLPH (melanophilin)
- PAX9 (paired box 9)
- ADAMTS13 (ADAM metallopeptidase with thrombospondin type 1 motif 13)
- TLR7 (toll like receptor 7)
- FUS (FUS DNA/RNA binding protein)
- HJV (hemojuvelin BMP co-receptor)
- GJB2 (gap junction protein beta 2)
- POT1 (protection of telomeres 1)
- KLLN (killin, p53 regulated DNA replication inhibitor)
- TNFRSF11B (TNF receptor superfamily member 11b)
- GSTT1 (glutathione S-transferase theta 1)
- TSLP (thymic stromal lymphopoietin)
- IL17RA (interleukin 17 receptor A)
- SHMT1 (serine hydroxymethyltransferase 1)
- SLC40A1 (solute carrier family 40 member 1)
- AKR1C2 (aldo-keto reductase family 1 member C2)
- APP (amyloid beta precursor protein)
- KIR2DL4 (killer cell immunoglobulin like receptor, two Ig domains and long cytoplasmic tail 4)
- GOLM2 (golgi membrane protein 2)
- BMP4 (bone morphogenetic protein 4)
- GSTM1 (glutathione S-transferase mu 1)
- GSK3B (glycogen synthase kinase 3 beta)
- POSTN (periostin)
- PDGFRB (platelet derived growth factor receptor beta)
- GCM2 (GCM transcription factor 2)
- BMP2 (bone morphogenetic protein 2)
- FHIT (fragile histidine triad diadenosine triphosphatase)
- ATP7B (ATPase copper transporting beta)
- BBS4 (Bardet-Biedl syndrome 4)
- KLK3 (kallikrein related peptidase 3)
- MAPT (microtubule associated protein tau)
- NOM1 (nucleolar protein with MIF4G domain 1)
- DIS3L2 (DIS3 like 3'-5' exoribonuclease 2)
- IL6 (interleukin 6)
- UNC13D (unc-13 homolog D)
- TERT (telomerase reverse transcriptase)
- CIITA (class II major histocompatibility complex transactivator)
- ACD (ACD shelterin complex subunit and telomerase recruitment factor)
- TFPI (tissue factor pathway inhibitor)
- TAB1 (TGF-beta activated kinase 1 (MAP3K7) binding protein 1)
- PUS1 (pseudouridine synthase 1)
- MCM9 (minichromosome maintenance 9 homologous recombination repair factor)
- BCL6 (BCL6 transcription repressor)
- EDAR (ectodysplasin A receptor)
- CLCN5 (Cl-/H+ antiporter 5)
- IL23A (interleukin 23 subunit alpha)
- DERL2 (derlin 2)
- KMT2A (lysine methyltransferase 2A)
- TRAF2 (TNF receptor associated factor 2)
- SH2B3 (SH2B adaptor protein 3)
- KIR3DS1 (killer cell immunoglobulin like receptor, three Ig domains and short cytoplasmic tail 1)
- HLA-B (major histocompatibility complex, class I, B)
- MIB2 (MIB E3 ubiquitin protein ligase 2)
- PLA2G2A (phospholipase A2 group IIA)
- GH1 (growth hormone 1)
- CDKN1A (cyclin dependent kinase inhibitor 1A)
- HAMP (hepcidin antimicrobial peptide)
- ADAMTS4 (ADAM metallopeptidase with thrombospondin type 1 motif 4)
- DARS2 (aspartyl-tRNA synthetase 2, mitochondrial)
- ERBB2 (erb-b2 receptor tyrosine kinase 2)
- DERL3 (derlin 3)
- LAIR1 (leukocyte associated immunoglobulin like receptor 1)
- CDK2AP1 (cyclin dependent kinase 2 associated protein 1)
- F8 (coagulation factor VIII)
- VWF (von Willebrand factor)
- IFNG (interferon gamma)
- FUBP1 (far upstream element binding protein 1)
- TWIST2 (twist family bHLH transcription factor 2)
- SND1 (staphylococcal nuclease and tudor domain containing 1)
- KIT (KIT proto-oncogene, receptor tyrosine kinase)
- VPS51 (VPS51 subunit of GARP complex)
- TOP2A (DNA topoisomerase II alpha)
- PC (pyruvate carboxylase)
- MC2R (melanocortin 2 receptor)
- CAMP (cathelicidin antimicrobial peptide)
- RHOA (ras homolog family member A)
